microRNA set: RP11-53B2.1
Species: Homo sapiens
Database: miEAA, NPInter precursor

microRNAs (1):
hsa-mir-6838
